# oxidoreductase activity, acting on single donors with incorporation of molecular oxygen

Organism: Dictyostelium discoideum
Source: Gene Ontology annotations
Aspect: molecular function
Evidence codes: IEA electronic annotation; ISS sequence or structural similarity

Catalysis of an oxidation-reduction (redox) reaction in which hydrogen or electrons are transferred from one donor, and molecular oxygen is incorporated into a donor.

Genes annotated directly (4):
- hpd (4-hydroxyphenylpyruvate dioxygenase): enables, IEA
- hpdl-1 (4-hydroxyphenylpyruvate dioxygenase-like protein): enables, IEA
- hpdl-2 (4-hydroxyphenylpyruvate dioxygenase-like protein): enables, IEA
- miox (inositol oxygenase): enables, ISS

Further genes annotated to more specific terms (12):
adi1, DDB_G0273031, DDB_G0274043, DDB_G0275577, DDB_G0275593, DDB_G0279843, DDB_G0287555, gloB2, haao, hgd, lipA, tdo

Identifier: GO:0016701
Parent terms: is a oxidoreductase activity
Child terms with annotated genes: oxidoreductase activity, acting on single donors with incorporation of molecular oxygen, incorporation of two atoms of oxygen (14); oxidoreductase activity, acting on single donors with incorporation of molecular oxygen, incorporation of one atom of oxygen (internal monooxygenases or internal mixed function oxidases) (1); inositol oxygenase activity (1)
